dendritic microtubule
Gallus gallus, Gene Ontology annotations

Any microtubule in a dendrite, a neuron projection.

Identifier: GO:1901588
Synonyms: microtubule of dendrite; microtubulus of dendrite
Parent terms: is a microtubule; part of dendrite
Aspect: cellular component
Evidence codes: IEA electronic annotation

Genes annotated directly (3):
- BAG2 (BAG cochaperone 2): colocalizes with, IEA
- MAP1A (microtubule associated protein 1A): located in, IEA
- ZNF804A (zinc finger protein 804A): located in, IEA
